# Signaling by WNT

Organism: Homo sapiens
Source: miEAA, miRPathDB Reactome mature

microRNAs (93):
hsa-miR-6756-5p, hsa-miR-221-3p, hsa-miR-8074, hsa-miR-140-5p, hsa-miR-4295, hsa-miR-100-5p, hsa-miR-1276, hsa-miR-184, hsa-miR-185-5p, hsa-miR-224-5p, hsa-miR-651-3p, hsa-miR-199a-5p, hsa-miR-8057, hsa-miR-99a-5p, hsa-miR-186-5p, hsa-miR-5693, hsa-miR-146a-3p, hsa-miR-148a-3p, hsa-miR-29c-5p, hsa-miR-15a-5p, hsa-miR-628-3p, hsa-miR-671-5p, hsa-let-7e-5p, hsa-miR-4766-5p, hsa-miR-212-3p,
hsa-miR-34a-3p, hsa-miR-382-3p, hsa-miR-5004-3p, hsa-miR-218-5p, hsa-miR-760, hsa-miR-16-5p, hsa-miR-34a-5p, hsa-miR-5010-3p, hsa-miR-195-5p, hsa-miR-3666, hsa-miR-574-3p, hsa-miR-1287-5p, hsa-miR-3940-5p, hsa-miR-208a-3p, hsa-miR-429, hsa-miR-30c-5p, hsa-miR-3138, hsa-miR-29c-3p, hsa-miR-34b-5p, hsa-miR-6745, hsa-miR-1-3p, hsa-miR-126-3p, hsa-miR-33a-3p, hsa-miR-363-5p, hsa-miR-301a-3p,
hsa-miR-130a-3p, hsa-miR-744-5p, hsa-miR-15b-5p, hsa-miR-3619-3p, hsa-miR-451a, hsa-miR-130b-3p, hsa-miR-194-5p, hsa-miR-92a-3p, hsa-miR-454-3p, hsa-miR-152-3p, hsa-miR-6802-5p, hsa-miR-4776-5p, hsa-miR-331-5p, hsa-miR-101-5p, hsa-miR-331-3p, hsa-miR-493-3p, hsa-miR-424-5p, hsa-miR-34c-3p, hsa-miR-1293, hsa-miR-6839-3p, hsa-miR-378a-3p, hsa-miR-629-5p, hsa-miR-324-5p, hsa-miR-615-3p, hsa-miR-4483,
hsa-miR-4260, hsa-miR-4507, hsa-miR-92b-5p, hsa-miR-652-3p, hsa-miR-103a-3p, hsa-miR-6822-3p, hsa-miR-138-5p, hsa-miR-107, hsa-miR-346, hsa-miR-6816-3p, hsa-miR-324-3p, hsa-miR-6766-5p, hsa-miR-6793-5p, hsa-miR-6748-5p, hsa-miR-31-5p, hsa-miR-193b-3p, hsa-miR-497-5p, hsa-miR-301b-3p
